Organism: Sus scrofa
Source: Gene Ontology annotations
Aspect: cellular component
Evidence codes: IBA biological aspect of ancestor; IEA electronic annotation

Genes annotated directly (3):
- EIF4G1: part of, IBA; IEA
- EIF4G2: part of, IBA; IEA
- OTUD6B (OTU deubiquitinase 6B): colocalizes with, IEA

Genes annotated directly: part of, IBA (5):
EIF4E3, EIF4E1B, EIF4E, EIF4G3, EIF4E2

GO term: eukaryotic translation initiation factor 4F complex
The eukaryotic translation initiation factor 4F complex is composed of eIF4E, eIF4A and eIF4G; it is involved in the recognition of the mRNA cap, ATP-dependent unwinding of the 5'-terminal secondary structure and recruitment of the mRNA to the ribosome.
Identifier: GO:0016281
Synonyms: cytoplasmic cap-binding complex; eIF-4F
Parent terms: is a RNA cap binding complex; part of cytoplasm
